Organism: Xenopus laevis
Source: Gene Ontology annotations
Aspect: cellular component
Evidence codes: IEA electronic annotation

Genes annotated directly: located in, IEA (4):
ankrd2.L, ankrd2.S, klhl40.L, klhl40.S

Further genes annotated to more specific terms (39):
- tcap.L (titin-cap L homeolog)
- frg1.L (FSHD region gene 1 L homeolog)
- palld.L (palladin, cytoskeletal associated protein L homeolog)
- trim63.L (tripartite motif containing 63 L homeolog)
- des.S (desmin, gene 1 S homeolog)
- mypn.L (myopalladin L homeolog)
- myoz2.L (myozenin 2 L homeolog)
- nrap.L (nebulin related anchoring protein L homeolog)
- myoz3.L (myozenin 3 L homeolog)
- kcnn2.L (potassium channel, calcium activated intermediate/small conductance subfamily N alpha, member 2 L homeolog)
- kcnn1.S (potassium channel, calcium activated intermediate/small conductance subfamily N alpha, member 1 S homeolog)
- des.L (desmin, gene 1 L homeolog)
- pdlim3.S (PDZ and LIM domain 3 S homeolog)
- myoz1.L (myozenin 1 L homeolog)
- pdlim1.L (PDZ and LIM domain 1 L homeolog)
- kcnn2.S (potassium channel, calcium activated intermediate/small conductance subfamily N alpha, member 2 S homeolog)
- mypn.S (myopalladin S homeolog)
- rtn2.L (reticulon 2 L homeolog)
- myoz1.S (myozenin 1 S homeolog)
- palld.S (palladin, cytoskeletal associated protein S homeolog)
- fkbp1a.L (FKBP prolyl isomerase 1A L homeolog)
- parva.L (parvin alpha L homeolog)
- trim63.S (tripartite motif containing 63 S homeolog)
- parva.S (parvin alpha S homeolog)
- ldb3.L (LIM domain binding 3 L homeolog)
- smn1.S (survival of motor neuron 1 S homeolog)
- unc45b.S (unc-45 myosin chaperone B S homeolog)
- unc45b.L (unc-45 myosin chaperone B L homeolog)
- kcnn3.S (potassium calcium-activated channel subfamily N member 3 S homeolog)
- myoz2.S (myozenin 2 S homeolog)
- tcap.S (titin-cap S homeolog)
- ldb3.S (LIM domain binding 3 S homeolog)
- pdlim1.S (PDZ and LIM domain 1 S homeolog)
- fbp2.L (fructose-bisphosphatase 2 L homeolog)
- kcnn3.L (potassium calcium-activated channel subfamily N member 3 L homeolog)
- pdlim3.L (PDZ and LIM domain 3 L homeolog)
- parvb.S (parvin beta S homeolog)
- dst.L (dystonin L homeolog)
- smn1.L (survival of motor neuron 1 L homeolog)

GO term: I band
A region of a sarcomere that appears as a light band on each side of the Z disc, comprising a region of the sarcomere where thin (actin) filaments are not overlapped by thick (myosin) filaments; contains actin, troponin, and tropomyosin; each sarcomere includes half of an I band at each end.
Identifier: GO:0031674
Synonyms: I disc; isotropic disc; J disc
Parent terms: is a cellular anatomical structure; part of sarcomere
Child terms with annotated genes: Z disc (39)
